Organism: Mus musculus
Source: Mouse Genome Informatics, Mammalian Phenotype annotations of single-gene genotypes

Genes whose perturbation gives this phenotype (6):
- Rnf43 (ring finger protein 43): Rnf43<em2Mage>/Rnf43<em2Mage> PMID:30884828
- Hbb (hemoglobin beta chain complex): Hbb<d3th>/Hbb<d3th> PMID:6313205
- Hk1 (hexokinase 1): Hk1<dea>/Hk1<dea> PMID:11783948
- Ank1 (ankyrin 1, erythroid): Ank1<MRI23420>/Ank1<+> PMID:22723917
- Exoc6 (exocyst complex component 6): Exoc6<hbd>/Exoc6<hbd> PMID:4596202
- Slc4a1 (solute carrier family 4 (anion exchanger), member 1): Slc4a1<tm1Llp>/Slc4a1<tm1Llp> PMID:8808627

Phenotype: hyperchromasia
increased capacity of a cell to stain with dye; usually refers to staining of cell nuclei with hematoxylin
Identifier: MP:0002814
Synonyms: hyperchromatism
Parent terms: is a abnormal erythrocyte morphology
